Organism: Homo sapiens
Source: Harmonizome dataset DepMap CRISPR Gene Dependency
Set type: cell line
Association: gene-cell line associations by sensitivity of cell line to gene knockdown
Measurement: relative cell proliferation

Genes (1131):
TAFA5, CACNG8, DDC, CST8, USP25, CCDC50, KIF16B, SLC5A12, ZNF260, PANK2, C7orf33, PLXND1, MDGA2, LZTS1, FPGT, NLRP11, AMIGO3, DLG2, CYLC2, ABHD18, OSBPL1A, GARIN6, ARHGAP44, RAB5B, ACTL10,
IL17RD, MICA, SLC25A27, MVB12B, CACNA2D3, SCG2, ARMCX3, MTNAP1, KLHL13, SEMG2, GAS7, GGACT, PPFIA2, ZNF557, EFCAB11, CLEC3A, OR6C65, FAM53A, CHGA, BCLAF3, HIPK3, CUBN, ARFGEF1, SPINK9, SLC46A3,
BTN3A3, ZC3H6, HPSE2, R3HCC1L, ADGRF4, IFT43, CYP2B6, OR10G8, OR5T1, QRFPR, SOX8, PDK3, ZNF566, PDGFD, PIWIL2, PEX5L, FGD6, UBN1, VWA3A, CLEC1A, ZNF184, NLRP6, CCKBR, TMEM38B, PLCXD2,
WNT5B, SLC5A10, PDZRN4, SELE, ZNF556, EPHB4, PHEX, KNG1, SPDYA, SLC36A1, POGLUT2, ITGA1, DAAM1, ADD3, LAMC2, SERINC3, KRTAP20-2, CACNG2, MMUT, CA10, KATNAL2, APOH, UBQLNL, NOAZFP, ZNF114,
CYP26A1, LIPN, ZNF749, ZNF415, ZNF552, EEF1AKMT4, OR6K2, MTUS1, HSPH1, PIGP, GCFC2, PCDHB3, PSG4, ZC3H14, HDHD3, ST3GAL2, MAP3K20, FRMD7, MACROD2, CDCP1, SESN3, STX17, TRIM49B, UGT1A8, NNT,
DPYSL5, STK17B, SLC2A12, LGALS8, OR4S2, NHLRC1, ATCAY, ASB8, PGM2, RFXAP, PCDHB8, HECW1, KIAA1210, ACE2, GAL3ST4, SPMIP2, STRN4, OR5M10, RASEF, CASD1, PKIB, KCNK13, HOOK2, SORBS1, THEM6,
GHR, TAOK3, CLEC12B, ANPEP, DNAJC10, LRRC1, STEAP2, ZNF266, CIC, NIPA1, M6PR, ABCG1, SEMA3A, GNG11, DHRS4L2, DHRS1, RECK, MKKS, OR2A5, KIAA0825, STS, PIGQ, UBN2, PTGR1, NUAK2,
RPGR, GCSAML, NPY, FBXW10B, CES4A, SFT2D1, PANK3, TENT5D, RNF112, NXT2, CTXN2, ARSF, ROR2, SAV1, EMC9, MUC22, B4GALT6, HOXB8, P2RY13, HEMK1, C11orf91, AK3, LEPROT, BEND5, ATP13A3,
SCN9A, ANO5, TECPR2, ARG1, BAIAP2, ZFYVE21, CEP112, PLD1, ATP6V1G3, IL23R, ALOXE3, OTOR, PHKA2, UBE2D1, UCKL1, LIG4, PLXNA4, OR4K14, YBX2, ADAM15, TOMM20L, MS4A3, TMEM91, SELENOM, BCO1,
SETD6, PAPPA, NKX2-4, HACE1, ZC3H11D, ZNF471, NPNT, OR2A14, ADAM21, ZNF790, IFIT3, DOK5, SNX24, TSPAN15, ETNPPL, REC8, TRIM32, MOS, ZNF567, BCO2, SCARF2, UTS2B, C19orf81, C6orf132, OR4P4,
CCR1, ZNF816, PCDHB10, UBE4A, DUSP16, SPINT3, PARVB, FAIM, IDH1, ABAT, DCAF4L2, OGFOD2, GPATCH2, DNAAF4, OR8B2, THBD, LGALS14, SLC9C2, ABHD13, ZNF326, STING1, ZNF146, RXFP3, NRN1, ID2,
TANK, BRINP3, ZNF785, METTL26, TBX15, BCL2L15, MPPED2, PTGFR, ACTR3C, MT1A, OR10Q1, PYGL, MEIS1, SLC8A1, BTN3A1, C8orf88, NIPAL2, PATL1, ATP10D, TNFRSF19, CPB2, FAM120B, GP2, SAXO1, CATIP,
DNAJC5B, CAV1, BOLL, SH3BGRL, PRMT9, EPDR1, CD300LF, METTL24, RGS4, SERPINA6, LYRM2, FBXO39, PRR32, MTX3, ARHGEF2, GPR101, PHLPP2, RAB23, TUBB1, PCBD2, MAGEB18, PATZ1, GRXCR2, ITM2A, HOXD10,
ZC2HC1A, ZBTB42, ERAP1, RPH3A, IGLL5, RNASEL, PRKACB, CFAP221, CFAP263, ZNF721, HES7, ARSK, KCNQ2, ZNF469, ANXA1, PI16, BCL2A1, TTC13, GNAI2, DNAJC30, ZNF449, EFCAB14, H3C6, APOBEC3B, DTHD1,
CTNNA3, RD3, ING4, NAXE, HDIP1, MOV10L1, CAMK1D, DEF8, CDON, SLC7A8, EN1, ZNF580, CLDN10, AKAP3, SLC30A7, FILIP1, PAX1, EFCAB5, UHRF2, AIF1L, HELB, ADAM7, PIRT, RGS6, DRC11,
STK35, MTRES1, CCDC160, CYP1B1, ZCCHC12, SCOC, PJA2, CCDC126, KCTD6, DKK1, NCF4, MYL9, ANKZF1, OR2T6, IL2RA, ZNF81, LRRIQ1, C21orf58, ZCCHC24, COLQ, EPHB2, CIMIP2A, CNOT6L, AADAC, MMP7,
DIABLO, BIRC7, TM9SF2, CBLL2, FGA, HSPBP1, ST18, AHI1, GPR22, OVOL1, CARD16, SERPINB5, HOXB1, LUZP2, HSF5, USP53, QPCT, FNDC11, CCDC146, MUC17, IMMP1L, LAMA2, TCAP, CNIH1, BHLHE22,
H1-10, ZDHHC14, ARF3, DDX60L, IL18, COL9A2, ALKBH5, PPP1R36, GPRC6A, SH2D5, PGAP6, ANGPTL6, RALYL, ACADM, AKR1C2, RAB38, RSPH3, STAR, SEMA7A, CD1D, AQP2, CA5B, ITPRIP, SCP2, WDR54,
CCND2, MBOAT1, STXBP5, MYH13, OR5D18, ANKRD66, ZBED8L, FAHD1, AMDHD2, PFKFB1, LTB4R, DHRS4, PRPSAP2, OR13C9, NUP62CL, PXYLP1, HIGD1B, AGO3, MEIOC, DUSP18, CNTN1, TFPI2, TMEM143, OSTF1, OR4F6,
OR5M3, CRISP1, NOTO, XAGE5, C19orf47, LELP1, CEMP1, NT5DC2, RABAC1, C9, B3GALNT2, GTSF1, CKMT2, OR10A2, TBCEL, CRX, TRIM25, LRRC63, ATP5MK, ANXA2R, ALPL, SH3GL3, FAM111B, GPR82, RNF214,
C2orf76, GPAM, GCNT4, PCDHA12, EPS15, TMED5, ASIC2, PGAP4, TIGD7, SPAG17, TNP1, OPN4, ZDHHC7, CLDN19, ATP6V0D2, MAGOHB, GALNT13, MYL7, HMBOX1, IYD, EXD1, GIP, CFAP107, UNC13B, ZNF740,
OR6C76, SFT2D3, ANKLE1, SH3GLB1, FGF11, KDR, PLA2G2D, C2orf68, ACADSB, ZC3H12C, JKAMP, SNX32, EPPIN, ZIC5, TSACC, SUSD5, MUC7, ABHD12, CRACD, CST1, MLH3, CENPF, STAC3, LEMD1, TIGD4,
RNASE11, NAA38, SLC13A3, CD209, UNKL, ERICH6, ARSB, PRG2, SLFNL1, FAM114A1, CCR10, IFI44L, VIPR2, CPB1, AXIN2, TNIK, FGF7, CETN3, OTP, ZNF597, CATSPER1, MT3, WIPF3, KRTAP25-1, THBS4,
VSX1, LMOD1, SLC25A18, ZNF177, LGALS7, GXYLT2, FAM221A, ZNF438, ROBO1, CAST, SMCO3, THAP9, TNNI3, PICK1, GRXCR1, RUNX1T1, USP16, ZSCAN25, TAS2R46, OR1A2, ZNF93, DIO2, OTOL1, ROCK2, SOWAHA,
DMGDH, CEACAM21, EEF2K, CUTC, DACH2, CDH18, PRSS38, PTGES, GRHPR, ZBTB33, ZNF382, TMEM59, TBC1D26, C6orf163, MAPK6, ZDHHC9, C7orf57, ABCA10, SRGAP1, KRABD1, CLMB, PRKD2, RAB14, CRISP2, SCML1,
ADAM22, ULK3, KLK1, KCNJ15, TAP2, HEY2, CCR4, ATP4A, SCML2, ABRACL, MXRA5, SAR1B, DLX3, AKAP8L, SPAG1, AK8, ARL4A, ST8SIA1, TAS2R30, CADM2, CSRNP3, PCDHGA11, DMP1, GPR174, PDPN,
VILL, SNPH, BAIAP3, PPIG, RAB34, LRRK2, ELMO1, EAF2, DEFB110, LEF1, SPOPL, CCDC3, DZANK1, IGSF3, STK40, GPR171, CDX4, GABRB3, LIPM, PPFIBP1, OR10AG1, LIPC, CHD3, PCYT2, TMEM80,
IL2, GABPB2, RGS11, SCIN, HSDL2, RNASE1, PHLDB1, MFSD8, FLT1, LRRIQ3, FGF8, SLIRP, NTN4, SMARCA1, LRRFIP2, SETX, ZNF324, GSTO1, TMPRSS11B, MKRN1, DCAF16, HCRT, PIP4K2A, RDH10, KBTBD8,
SPSB2, CRABP2, SLC4A1AP, GOLM1, SLC16A11, TDRD1, BCAS3, GPR143, OPTC, CFTR, ITIH1, FAM169A, TDRD5, CBLN1, IFFO2, TMEM229B, ADH1B, IL36R, GPR63, KIF17, STMP1, SDHAF1, ANKRD30B, TRPC1, HEXB,
PREP, ULK2, SH2B1, FOXE3, EEF1AKMT2, CYSTM1, RB1, MPP4, CNDP2, N4BP2L2, OR5M1, OLAH, WNT7A, SLC15A1, PNLIPRP3, EDIL3, OR5M8, NME3, IQCN, LIX1, MIEF2, ADGRG2, EDEM3, RAB3D, CTNNA2,
CPXM2, ACVR1C, TMEM86A, OR2L2, ZNF653, SLC14A1, SELENON, ETFRF1, ZKSCAN8, RHEX, TMEM240, AURKC, SERINC5, GSTM3, ANP32E, PDZD9, LYVE1, KANK1, MAGI2, RGS5, KBTBD2, TP73, ZNF540, STRBP, SLC23A3,
OR2T2, CYP2A6, MYO9B, CPNE7, PPP1R3E, TSPAN14, TRAK1, AIM2, APOBEC3D, RPUSD2, ENTPD4, BMP2K, PFN4, ZNF727, CHCHD10, FAM228A, TMBIM4, TBX1, VPS26A, SYT1, NMRK1, NAA11, ACOT12, STAT5A, DNASE2,
ITGA11, PCMTD2, SELENOT, SEMA4F, SH3BP5L, NETO1, MPG, GSAP, DNAH5, NMRK2, DLX6, RS1, TMEM97, ZNF708, PSAT1, AP5M1, ATP2B2, TSBP1, ZNF92, CLEC14A, CSN3, TMEM192, CTNNB1, TMEM184B, DDAH1,
RAB11A, C1orf94, SEPTIN9, GALNTL5, N4BP2, UQCC1, ZMYND10, NME9, CGRRF1, WFIKKN1, THAP6, BHMT, TBC1D28, LNPEP, OSCP1, SMURF1, SLAIN2, AK9, SLC26A8, KALRN, TM4SF18, CRYL1, TESK1, CFAP97D1, APOBEC3A,
TMEM131L, MGST3, CALHM1, OR5H6, P2RY12, PSPC1, LBX1, PRSS48, PAPSS1, CPA2, CTNNAL1, CRMP1, MAJIN, ZNF181, BHLHE41, GARIN3, ST8SIA6, MAP3K5, CTNND2, TRHDE, SLITRK5, IGFBP5, IGFL4, SPAG16, CXCR1,
FAM117A, WDTC1, STOX1, SFRP5, NWD2, COG6, HYAL4, B3GALT2, CA9, PARPBP, CEP152, ZNF770, DEFA4, MPV17L2, TNFRSF17, VKORC1, PRG4, OR1J4, LPCAT3, KRTAP15-1, C9orf153, SWSAP1, GIPR, TMX1, TCTN2,
MGAT2, TMPRSS5, FAM151B, LRRC71, MYO5C, POGLUT3, TMPRSS11A, DLEC1, PAIP2, MAS1, INSYN2A, MYBPC3, TYROBP, ZNF648, OR8K5, CEP290, B3GAT2, PRKCA, AASDHPPT, PGAP3, CROT, MTERF2, ELFN1, DENND4A, MUL1,
GH2, TRMO, C21orf140, RHBDF1, BBIP1, EFNB3, LORICRIN, ITGA7, SYTL2, TBXAS1, NPTXR, MAP3K21, IRS2, C10orf62, SIAE, FANCF, RPS6KA3, HOXD8, ZRANB2, EML6, ZNF425, OR1A1, SPRYD7, TMEM67, CD200R1L,
ZNF75D, CAVIN4, EDARADD, MXD1, SAMD9L, HMGB4, RAB9A, CD320, ZKSCAN5, IDNK, DYNC2H1, HESX1, ZNF518B, UNC5C, ZBTB7A, TBX21, SCRG1, PCOLCE2, MTF2, FHIP1A, SORCS3, THSD4, SEMA6B, H3C10, LGALS1,
BMP5, PAFAH2, SPIC, SPAST, ITPRID2, SLC6A11, SSH1, MTFP1, OR4N2, ATP13A5, AGBL3, ABITRAM, JMJD4, RAVER1, SPR, MAP1LC3B, ME1, CGB7, DENND5B, OGN, CSPP1, MAPK3, OR51M1, CCDC30, LST1,
C16orf46, CASKIN2, SACK1E, S100PBP, RSPH9, BMP6, ABCC8, LTN1, ADGRL2, PGP, CADPS2, TRIM9, EXD2, NCS1, CDH10, BEAN1, ZNF135, DMPK, FAM219A, DSG1, ZNF44, EDEM2, PBLD, BEST3, GRM3,
PCDHB2, ACACB, CDCA7L, ADGRA3, LDLRAD3, PROSER2, TM6SF2, SEC14L3, RUSF1, C6orf58, SP4, LPGAT1, OR4K1, ESCO1, KLRC2, CD22, ANKRD13A, ITPRIPL2, TDRKH, ITGB6, GDNF, MMEL1, SLC20A1, GUCY1A1, DEFB129,
ARL6, BCL2L11, ZNF660, SEMA3C, LHFPL1, TESPA1, TMEM255A, CCL8, MARK1, CC2D1A, LRRC70, SLC46A2, ECE1, TAAR5, ZNF644, METTL13, EPHA6, PHKG2, DCUN1D3, KRTAP12-3, ZNF491, WDR5B, DNAJC27, OSGEPL1, SLFN12,
CAPN5, ATP5MC3, SERPINB4, ATPSCKMT, TSPAN19, ANKRD40, PTPRB, SHISAL2A, CXCL10, MMAA, CHRNA1, HAT1, MRC1, DNPEP, FDX1, NDUFAF4, PRODH2, PRKAG3, MARCHF1, NRROS, SLC23A2, FAM171B, CCDC7, DEFB135, SERF2,
MANEAL, AGBL4, MPHOSPH9, OLFML2B, OR5W2, THEMIS2, ADORA2A, FAM221B, ITGA9, KCNJ9, PCDHB15, SPTSSB, LUC7L2, EDNRB, PUM2, ACTG2, REXO1, ADH6, HLX, GSC, PPP1R26, POLK, EXOC6B, GAB4, ARL4D,
FLII, STK38, HS3ST3B1, SH3GLB2, ANKRD31, GPT

Gene list: COLO320
Link: https://depmap.org/portal/cell_line/ACH-000202
